Organism: Danio rerio
Source: Gene Ontology annotations
Aspect: molecular function
Further genes annotated only to more specific terms: 523
Evidence codes: IBA biological aspect of ancestor; IDA direct assay; IEA electronic annotation

Genes annotated directly (4):
- aebp1a (AE binding protein 1a): enables, IBA; IEA
- foxh1 (forkhead box H1): enables, IDA PMID:26618989
- irf4a (interferon regulatory factor 4a): enables, IDA PMID:26300447
- tfdp1b (transcription factor Dp-1, b): contributes to, IBA

Genes annotated directly: enables, IBA (117):
- aebp1b (AE binding protein 1b)
- alx1 (ALX homeobox 1)
- alx4a (ALX homeobox 4a)
- arxa (aristaless related homeobox a)
- arxb (aristaless related homeobox b)
- ascl1a (achaete-scute family bHLH transcription factor 1a)
- ascl1b (achaete-scute family bHLH transcription factor 1b)
- atf4a (activating transcription factor 4a)
- atf5b (activating transcription factor 5b)
- barx1 (BARX homeobox 1)
- barx2 (BARX homeobox 2)
- bhlha9 (basic helix-loop-helix family, member a9)
- casz1 (castor zinc finger 1)
- cdx4 (caudal type homeobox 4)
- cica (capicua transcriptional repressor a)
- cicb (capicua transcriptional repressor b)
- crebrf (creb3 regulatory factor)
- dmbx1a (diencephalon/mesencephalon homeobox 1a)
- dmbx1b (diencephalon/mesencephalon homeobox 1b)
- drl (draculin)
- drll.2 (draculin-like, tandem duplicate 2)
- epas1a (endothelial PAS domain protein 1a)
- hand2 (heart and neural crest derivatives expressed 2)
- hif1al2 (hypoxia inducible factor 1 subunit alpha, like 2)
- hmx2 (H6 family homeobox 2)
- hmx3a (H6 family homeobox 3a)
- hmx4 (H6 family homeobox 4)
- hoxb8a (homeobox B8a)
- hoxb8b (homeobox B8b)
- hoxc8a (homeobox C8a)
- im:7147486 (im:7147486)
- im:7160358 (im:7160358)
- lhx1a (LIM homeobox 1a)
- lhx2a (LIM homeobox 2a)
- lhx2b (LIM homeobox 2b)
- lhx3 (LIM homeobox 3)
- lhx4 (LIM homeobox 4)
- lhx5 (LIM homeobox 5)
- lhx8b
- lhx9 (LIM homeobox 9)
- lmx1a (LIM homeobox transcription factor 1, alpha)
- msc (musculin (activated B-cell factor-1))
- msx1b (muscle segment homeobox 1b)
- msx2a (muscle segment homeobox 2a)
- msx2b (muscle segment homeobox 2b)
- msx3 (muscle segment homeobox 3)
- nfx1 (nuclear transcription factor, X-box binding 1)
- npas1 (neuronal PAS domain protein 1)
- npas3 (neuronal PAS domain protein 3)
- npas4a (neuronal PAS domain protein 4a)
- npas4l (neuronal PAS domain protein 4 like)
- osr1 (odd-skipped related transcription factor 1)
- osr2 (odd-skipped related transciption factor 2)
- phox2a (paired like homeobox 2A)
- phox2ba (paired like homeobox 2Ba)
- prdm14 (PR domain containing 14)
- prdm5 (PR domain containing 5)
- prop1 (PROP paired-like homeobox 1)
- ptf1a (pancreas associated transcription factor 1a)
- scxa (scleraxis bHLH transcription factor a)
- scxb (scleraxis bHLH transcription factor b)
- sebox (SEBOX homeobox)
- si:cabz01054394.5 (si:cabz01054394.5)
- si:cabz01054394.6 (si:cabz01054394.6)
- si:cabz01054394.7 (si:cabz01054394.7)
- si:ch1073-127d16.1 (si:ch1073-127d16.1)
- si:ch1073-224n8.1 (si:ch1073-224n8.1)
- si:ch211-161m3.6 (si:ch211-161m3.6)
- si:ch211-198a12.6 (si:ch211-198a12.6)
- si:ch211-223a21.4 (si:ch211-223a21.4)
- si:ch211-241e1.5 (si:ch211-241e1.5)
- si:ch211-246m6.4 (si:ch211-246m6.4)
- si:ch211-276c2.4 (si:ch211-276c2.4)
- si:ch73-144d13.5 (si:ch73-144d13.5)
- si:ch73-144d13.7 (si:ch73-144d13.7)
- si:ch73-158p21.7 (si:ch73-158p21.7)
- si:ch73-221f6.1 (si:ch73-221f6.1)
- si:ch73-266f23.3 (si:ch73-266f23.3)
- si:ch73-367f21.6 (si:ch73-367f21.6)
- si:ch73-40a17.4 (si:ch73-40a17.4)
- si:dkey-14k9.3 (si:dkey-14k9.3)
- si:dkey-226l10.6 (si:dkey-226l10.6)
- si:dkey-237m9.1 (si:dkey-237m9.1)
- si:dkey-262g12.10 (si:dkey-262g12.10)
- si:dkey-30f3.2 (si:dkey-30f3.2)
- si:dkey-66i24.8 (si:dkey-66i24.8)
- si:dkey-77f5.8 (si:dkey-77f5.8)
- si:dkeyp-53d3.5 (si:dkeyp-53d3.5)
- sim1a (SIM bHLH transcription factor 1a)
- stox2b (storkhead box 2b)
- tcf21 (transcription factor 21)
- tcf23 (transcription factor 23)
- tfap2a (transcription factor AP-2 alpha)
- tfap2d (transcription factor AP-2 delta (activating enhancer binding protein 2 delta))
- tfap2e (transcription factor AP-2 epsilon)
- zbtb10 (zinc finger and BTB domain containing 10)
- zgc:101130 (zgc:101130)
- zgc:113119 (zgc:113119)
- zgc:162962 (zgc:162962)
- zgc:171673 (zgc:171673)
- zgc:172128 (zgc:172128)
- zgc:173705 (zgc:173705)
- zgc:173713 (zgc:173713)
- znf1008 (zinc finger protein 1008)
- znf1040 (zinc finger protein 1040)
- znf1046 (zinc finger protein 1046)
- znf1053 (zinc finger protein 1053)
- znf1069 (zinc finger protein 1069)
- znf1077
- znf1078 (zinc finger protein 1078)
- znf1162 (zinc finger protein 1162)
- znf1167 (zinc finger protein 1167)
- znf1174 (zinc finger protein 1174)
- znf16l (zinc finger protein 16 like)
- znf569l (zinc finger protein 569, like)
- znf711 (ZFX family zinc finger ZNF711)
- znf995 (zinc finger protein 995)

Genes annotated directly: enables, IEA (19):
- etv6 (ETS variant transcription factor 6)
- zic4 (zic family member 4)
- mef2ab (myocyte enhancer factor 2ab)
- glis1b (GLIS family zinc finger 1b)
- mef2cb (myocyte enhancer factor 2cb)
- prdm1b (PR domain containing 1b, with ZNF domain)
- glis3 (GLIS family zinc finger 3)
- mef2aa (myocyte enhancer factor 2aa)
- mazb (MYC-associated zinc finger protein b (purine-binding transcription factor))
- maza (MYC-associated zinc finger protein a (purine-binding transcription factor))
- stat6 (signal transducer and activator of transcription 6, interleukin-4 induced)
- mef2b (myocyte enhancer factor 2b)
- glis2a (GLIS family zinc finger 2a)
- znf1119 (zinc finger protein 1119)
- ebf1b (EBF transcription factor 1b)
- prdm1c (PR domain containing 1c, with ZNF domain)
- gli1 (GLI family zinc finger 1)
- glis1a (GLIS family zinc finger 1a)
- mef2ca (myocyte enhancer factor 2ca)

Genes annotated directly: enables, IEA; IBA (4):
purab, purba, purbb, purg

GO term: RNA polymerase II transcription regulatory region sequence-specific DNA binding
Binding to a specific sequence of DNA that is part of a regulatory region that controls the transcription of a gene or cistron by RNA polymerase II.
Identifier: GO:0000977
Parent terms: is a transcription cis-regulatory region binding
Child terms with annotated genes: RNA polymerase II cis-regulatory region sequence-specific DNA binding (535)
